# SMAD5 (SMAD family member 5)

Organism: Homo sapiens
Source: ChEA3 tissue library, prostate
Content: genes co-expressed with the factor in samples of this tissue

Co-expressed genes (300):
ZNF148, PANK3, DCP2, MTX3, CFAP97, ACAP2, MIER3, TMED7, MATR3, CTDSPL2, CUL5, FKTN, RC3H2, THAP5, CNOT6, HAUS6, ZDHHC20, DTWD2, YTHDC2, DCUN1D1, ETNK1, PRRC1, SUZ12, UBXN2B, SLC25A46,
ZNF800, SLC25A40, JADE3, PGGT1B, ZBTB41, ELMOD2, FAM199X, TMEM167A, PURB, LYSMD3, LARP4, ICE2, TRIM23, GTPBP10, SP4, AGGF1, SP3, ZNF510, CDK14, DCTN4, ERI2, CSNK1G3, SMIM15, ZNF107, C5orf24,
CUL4B, EIF1AX, MFN1, SEC24A, C2orf69, ATL3, RHOT1, MOB4, IPO8, RAPGEF6, GTF2A1, TMEM168, SMU1, CCNT1, NUFIP2, PRKAA1, LIN54, IFT56, TMEM135, MTMR6, ZBTB33, BAG4, RCHY1, AP1AR, FAM114A2,
KLHL28, ZNF260, DNAJB14, FYTTD1, RMI1, CNOT7, IREB2, KLHL9, ZNF138, LMBRD2, RAD17, PHTF2, ARB2A, G3BP1, RLIM, GABPA, NDUFS1, UBXN7, NDUFA5, ZNF254, ZNF770, NUP58, RBM12, HLTF, ARL5A,
GRPEL2, POLA1, LRRC58, MFAP3, ZNF92, FAM76B, GPR180, APPL1, XIAP, CEP97, CAND1, SPCS3, ZNF678, RIMOC1, ZNF12, BPNT2, DHX36, UHMK1, OPA1, G3BP2, API5, CAAP1, DCK, RNF14, GXYLT1,
HBS1L, ZNF146, TBCEL, ALG10B, ZNF24, TBL1XR1, AKAP11, CHIC1, SAXO6, PHF6, ARFIP1, CCDC117, RRM2B, ZBTB6, RBM27, POLK, RAB8B, ARPP19, SLF1, XPOT, MMGT1, FIGNL1, RBM12B, ZSCAN23, PIK3R4,
AMD1, LIN7C, ZBTB26, CANX, CEP57L1, ANKIB1, PTAR1, KLHDC10, TNKS, ZDHHC21, MKLN1, SELENOI, TFAM, CEP70, ATP13A3, DDX3X, RB1, IPO7, BLTP3B, ZHX1, KLHL23, RRM1, EIF4B, USP46, SSX2IP,
RBAK, DEPDC1, EXOC5, HSPA13, SSR1, CD164, CEP78, ZFYVE16, FAR1, KIAA1586, DHFR, STAG1, RABL3, SNX4, LNPK, SMIM13, MAPK1, MBLAC2, SCOC, WASF3, FNIP1, SETD7, POT1, SUV39H2, RBM18,
MBTPS2, TRIM59, EIF2S3, NUDT21, SNAPC3, ATAD2, CCSAP, TCEA1, RPE, ATP11B, GMPS, CPSF2, XPO4, SLC30A9, ZBED8, CCNG1, KCTD20, AFG3L2, DNAJC13, DHX29, CCNE2, USP37, ZNF28, SSR3, NR1D2,
RRN3, ZNF354C, FBXO45, FAM8A1, VPS37A, GPAM, RANBP6, UBE3A, FEM1B, CDC23, LNPEP, LCORL, ARK2N, ATR, TVP23B, AMMECR1, ALG10, DDX6, SMC5, UMAD1, TMEM209, BTBD1, NPM1, FBXO3, ZNF451,
KLHL8, SPTY2D1, CHM, PBK, DBF4, SCML1, WWP1, ZFP91, GNB4, NEK7, TMED8, SPIN4, VMA21, WDR36, UBE4A, GINS1, RFC3, FBXW11, DDX21, MRPS30, CLPX, OSBPL8, CAPN7, NLGN1, HAUS6P3,
C6orf120, PDCL, STYX, KPNA1, TMX3, CENPH, BBS10, THUMPD3, AVL9, DCLRE1A, NFXL1, MAD2L1, CDC40, DLD, PTCD2, SYNCRIP, CARNMT1, SLC35F5, RNF6, ZNF714, C4orf46, TRAPPC6B, ZNF420, TWF1, PDHX
